# AUUAUUA

Organism: Rattus norvegicus
Source: miEAA, miRBase Seed family mature

microRNAs (1):
- rno-miR-126a-5p
